# BARETTIN

Organism: Homo sapiens
Source: Probes & Drugs

Targets (4):
- HTR2A (5-hydroxytryptamine receptor 2A): cellular pActivity 5.71
- HTR2C (5-hydroxytryptamine receptor 2C): cellular pActivity 6.47
- HTR4 (5-hydroxytryptamine receptor 4): cellular pActivity 5.72
- RIPK2 (receptor interacting serine/threonine kinase 2): biochemical pActivity 5.1
